Compound: progesterone
Organism: Homo sapiens
Source: DSigDB
Evidence: PubChem bioassay activity

Targets (29):
- NR3C2 (nuclear receptor subfamily 3 group C member 2)
- NR4A2 (nuclear receptor subfamily 4 group A member 2)
- MAPK1 (mitogen-activated protein kinase 1): Potency 14.1254 uM
- NR2F1 (nuclear receptor subfamily 2 group F member 1)
- HNF4A (hepatocyte nuclear factor 4 alpha)
- RARB (retinoic acid receptor beta)
- NR4A3 (nuclear receptor subfamily 4 group A member 3)
- RXRA (retinoid X receptor alpha): Potency 35.4813 uM
- ALDH1A1 (aldehyde dehydrogenase 1 family member A1): Potency 11.2202 uM
- TDP1 (tyrosyl-DNA phosphodiesterase 1): Potency 11.5821 uM; Potency 18.3564 uM; Potency 20.5962 uM; Potency 21.136 uM
- HNF4G (hepatocyte nuclear factor 4 gamma)
- ESR1 (estrogen receptor 1): Potency 10.8707 uM; Potency 54.1504 uM; ER Potency (uM) 58.4703 uM; ER Potency (uM) 66.0073 uM
- RARA (retinoic acid receptor alpha)
- RARG (retinoic acid receptor gamma)
- ESRRG (estrogen related receptor gamma)
- NR5A2 (nuclear receptor subfamily 5 group A member 2)
- NR3C1 (nuclear receptor subfamily 3 group C member 1): Potency 0.9521 uM; Potency 1.0901 uM; Potency 5.0119 uM; Potency 6.3096 uM
- NR1H4 (nuclear receptor subfamily 1 group H member 4)
- PGR (progesterone receptor)
- ADAM10 (ADAM metallopeptidase domain 10)
- KCNJ1 (potassium inwardly rectifying channel subfamily J member 1)
- AKR1C4 (aldo-keto reductase family 1 member C4)
- ABCB1 (ATP binding cassette subfamily B member 1)
- NFE2L2 (NFE2 like bZIP transcription factor 2): Potency 37.578 uM
- RORC (RAR related orphan receptor C)
- RORA (RAR related orphan receptor A)
- NR1H2 (nuclear receptor subfamily 1 group H member 2)
- NR5A1 (nuclear receptor subfamily 5 group A member 1)
- AR (androgen receptor): Potency 0.0251 uM; Ratio Potency (uM) 0.03266 uM; Potency 0.0387 uM; Potency 0.0631 uM
